Organism: Homo sapiens
Source: Harmonizome dataset CTD Gene-Chemical Interactions
Set type: chemical
Association: gene-chemical associations by manual literature curation
Measurement: association by literature curation

Genes (7):
- CASP3 (caspase 3)
- TNF (tumor necrosis factor)
- PARP1 (poly(ADP-ribose) polymerase 1)
- SERPINB1 (serpin family B member 1)
- BDKRB1 (bradykinin receptor B1)
- IL1B (interleukin 1 beta)
- RELA (RELA proto-oncogene, NF-kB subunit)

Gene list: dexamethasone 21-phosphate
Link: http://ctdbase.org/detail.go?type=chem&acc=C004180
